GO term: extracellular matrix structural constituent conferring tensile strength
Species: Gallus gallus
Database: Gene Ontology annotations
Description: A constituent of the extracellular matrix that enables the matrix to resist longitudinal stress.
Identifier: GO:0030020
Parent terms: is a extracellular matrix structural constituent
Aspect: molecular function
Evidence codes: IBA biological aspect of ancestor; IEA electronic annotation; NAS non-traceable author statement

Genes annotated directly (1):
- COL4A1 (collagen type IV alpha 1 chain): enables, IBA; IEA

Genes annotated directly: enables, IBA (30):
- A0A8V0ZQJ6
- COL10A1 (collagen type X alpha 1)
- COL15A1 (collagen type XV alpha 1 chain)
- COL16A1 (collagen type XVI alpha 1 chain)
- COL17A1 (collagen type XVII alpha 1 chain)
- COL18A1 (collagen, type XVIII, alpha 1)
- COL19A1 (collagen type XIX alpha 1 chain)
- COL1A1 (collagen type I alpha 1 chain)
- COL1A2 (collagen type I alpha 2 chain)
- COL1A4 (collagen type I alpha 4 chain)
- COL22A1 (collagen type XXII alpha 1 chain)
- COL24A1 (collagen type XXIV alpha 1 chain)
- COL26A1 (collagen type XXVI alpha 1 chain)
- COL27A1 (collagen type XXVII alpha 1 chain)
- COL28A1 (collagen type XXVIII alpha 1 chain)
- COL3A1 (collagen type III alpha 1 chain)
- COL4A2 (collagen type IV alpha 2 chain)
- COL4A3 (collagen type IV alpha 3 chain)
- COL4A5 (collagen type IV alpha 5 chain)
- COL4A6 (collagen type IV alpha 6 chain)
- COL5A1 (collagen type V alpha 1 chain)
- COL5A2 (collagen type V alpha 2 chain)
- COL6A1 (collagen type VI alpha 1 chain)
- COL7A1 (collagen type VII alpha 1)
- COL8A1 (collagen type VIII alpha 1 chain)
- COL9A1 (collagen type IX alpha 1 chain)
- COL9A2 (collagen type IX alpha 2 chain)
- COL9A3 (collagen type IX alpha 3 chain)
- EMID1 (EMI domain containing 1)
- LOC416696 (collagen, type VII, alpha 1-like)

Complexes and other annotated entities (2):
- Collagen type II trimer: enables, NAS PMID:26059120
- Collagen type IX trimer: enables, NAS PMID:27897211
